Disease: severe combined immunodeficiency, autosomal recessive, T cell-negative, B cell-negative, NK cell-positive
Species: Mus musculus
Database: Rat Genome Database disease ontology annotations
Description: A severe combined immunodeficiency characterized by being T cell-negative, B cell-negative and natural killer cell-positive and that has material basis in mutation in the RAG1 and RAG2 genes on chromosome 11p12.
Identifier: DOID:0090013
Synonyms: ATYPICAL SEVERE COMBINED IMMUNODEFICIENCY DUE TO COMPLETE RAG1/2 DEFICIENCY; SCID due to complete RAG1-2 deficiency; SCID, T Cell-Negative, B Cell-Negative, NK Cell-Positive; severe combined immunodeficiency, B cell-negative; severe combined immunodeficiency disease, autosomal, T cell-negative, B cell-negative, NK cell-positive; severe combined immunodeficiency due to complete RAG1-2 deficiency
Parent terms: is a autosomal recessive disease; is a severe combined immunodeficiency
Evidence codes: IAGP association of genotype and phenotype; ISO sequence orthology

Genes annotated directly (8):
- Rag1 (recombination activating 1): ISO from CTD; ISO from OMIM; ISO from ClinVar PMID:10606976; 2 more
- Rag2 (recombination activating gene 2): IAGP from MouseDO; ISO from CTD; ISO from OMIM; 1 more
- Ada (adenosine deaminase): ISO from ClinVar PMID:1346349
- Dclre1c (DNA cross-link repair 1C): ISO from OMIA PMID:17998435
- Jak3 (Janus kinase 3): ISO from ClinVar PMID:10900158; ISO from ClinVar PMID:10982185; ISO from ClinVar PMID:11668621
- Sall4 (spalt like transcription factor 4): ISO from ClinVar PMID:25741868
- Txndc15 (thioredoxin domain containing 15): ISO from ClinVar PMID:25741868
- Prkdc (protein kinase, DNA activated, catalytic polypeptide): IAGP from MouseDO
